Phenotype: Laryngeal cartilage malformation
Species: Homo sapiens
Database: Human Phenotype Ontology gene annotations
Description: A malformation of the laryngeal cartilage.
Identifier: HP:0008752
Synonyms: Vocal impairment, severe, due to laryngeal cartilage abnormalities
Parent terms: is a Abnormal larynx morphology

Genes with this phenotype in their diseases (3):
- SLC26A2 (solute carrier family 26 member 2): Atelosteogenesis type II (ORPHA:56304, frequent)
- CREBBP (CREB binding lysine acetyltransferase): Rubinstein-Taybi syndrome due to CREBBP mutations (ORPHA:353277, frequent)
- EP300 (EP300 lysine acetyltransferase): Rubinstein-Taybi syndrome due to EP300 haploinsufficiency (ORPHA:353284, frequent)
